aspartate-ammonia ligase activity
Mus musculus, Gene Ontology annotations

Catalysis of the reaction: ATP + L-aspartate + NH4+ = AMP + diphosphate + L-asparagine.

Identifier: GO:0004071
Parent terms: is a ammonia ligase activity
Aspect: molecular function
Evidence codes: IEA electronic annotation

Genes annotated directly (1):
- Asns (asparagine synthetase): enables, IEA
